phasic smooth muscle contraction
Homo sapiens, Harmonizome dataset GO Biological Process Annotations 2015

A process in which force is generated within phasic smooth muscle tissue, resulting in a change in muscle geometry. Force generation involves a chemo-mechanical energy conversion step that is carried out by the actin/myosin complex activity, which generates force through ATP hydrolysis. In the phasic smooth muscle, the muscle contraction occurs without an ordered sarcomeric structure. Phasic smooth muscle contraction occurs in a series of discrete contractions and relaxations. (Gene Ontology, GO_0014821)

Link: http://amigo.geneontology.org/amigo/term/GO:0014821
Set type: biological process

Genes (16):
AGT, DLG1, DRD1, DRD2, EDN1, EDN2, EDN3, EDNRB, GDNF, HTR1D, HTR2B, P2RX2, P2RX3, SSTR2, TACR2, TSHZ3
